Macronectes halli: curated Gene Ontology annotations
Source: UniProt-GOA
Evidence codes: ISS sequence or structural similarity

mitochondrial inner membrane (cellular component, GO:0005743)
- MT-CYB (Cytochrome b): located in, ISS
